B cell - Small Intestine
Homo sapiens, Enrichr library HuBMAP ASCTplusB augmented 2022

Set type: marker genes of a cell type
Resource: https://hubmapconsortium.github.io/ccf-asct-reporter/

Genes (103):
AC004980.7, AGPAT5, ANLN, ASPM, ATAD2, ATAD5, BRCA2, CALR, CANT1, CCNA2, CCNB1, CCNB2, CDCA2, CDCA5, CDCA7, CDCA8, CDK1, CENPE, CENPF, CENPU, CEP55, CKAP2, CLCN3, DEPDC1, DHCR24,
DIAPH3, DLGAP5, DTL, E2F8, EBP, EEF1A1P6, EML4, EPRS1, EZH2, FANCI, FCRL3, FCRLA, FLT3, FOXM1, FTO, FUT8, GGH, HELLS, HMGB2, HMMR, IARS2, KIF11, KIF15, KIF20A, KIF20B,
KIF23, KIF2C, KIF4A, KNL1, LBR, LMNB1, LRRC70, MCM3, MCM5, MCM6, MCM7, MKI67, MLEC, MORC4, MS4A1, MSH2, NCAPD3, NCAPG, NCAPH, NUF2, NUSAP1, ORC4, PAX5, PBK, PDIA3,
PDIA4, PDIA6, PLA2G2D, PRC1, PTTG1, RAD51AP1, RRM1, RRM2, SEL1L3, SELL, SMC2, SMC4, SOD2, SQLE, TACC3, TIFA, TMEM255A, TOP2A, TOPBP1, TPX2, TTK, UBE2C, UBE2T, VCP, VN1R1,
WDFY4, WDHD1, ZWINT
